microRNA set: Colon Neoplasms
Species: Homo sapiens
Database: miEAA, HMDD precursor

microRNAs (142):
hsa-let-7a-1, hsa-let-7a-2, hsa-let-7a-3, hsa-let-7a-5p, hsa-let-7b, hsa-let-7c, hsa-let-7d, hsa-let-7e, hsa-let-7f-1, hsa-let-7f-2, hsa-let-7f-5p, hsa-let-7g, hsa-let-7i, hsa-mir-1-1, hsa-mir-101-1, hsa-mir-101-2, hsa-mir-106a, hsa-mir-106b, hsa-mir-107, hsa-mir-10b, hsa-mir-1231, hsa-mir-125a, hsa-mir-125b-1, hsa-mir-125b-2, hsa-mir-126,
hsa-mir-127, hsa-mir-128-1, hsa-mir-128-2, hsa-mir-1290, hsa-mir-1297, hsa-mir-130a, hsa-mir-132, hsa-mir-133b, hsa-mir-135b, hsa-mir-137, hsa-mir-140, hsa-mir-141, hsa-mir-142, hsa-mir-143, hsa-mir-145, hsa-mir-146a, hsa-mir-148a, hsa-mir-150, hsa-mir-152, hsa-mir-155, hsa-mir-15a, hsa-mir-15b, hsa-mir-16-1, hsa-mir-16-2, hsa-mir-17,
hsa-mir-181a-2, hsa-mir-18a, hsa-mir-18b, hsa-mir-191, hsa-mir-1915, hsa-mir-192, hsa-mir-195, hsa-mir-196b, hsa-mir-197, hsa-mir-19a, hsa-mir-19b-1, hsa-mir-19b-2, hsa-mir-200a, hsa-mir-200b, hsa-mir-200c, hsa-mir-203a, hsa-mir-204, hsa-mir-205, hsa-mir-20a, hsa-mir-21, hsa-mir-210, hsa-mir-215, hsa-mir-218-1, hsa-mir-218-2, hsa-mir-22,
hsa-mir-221, hsa-mir-222, hsa-mir-223, hsa-mir-224, hsa-mir-23a, hsa-mir-23b, hsa-mir-24-1, hsa-mir-24-2, hsa-mir-25, hsa-mir-27a, hsa-mir-296, hsa-mir-29a, hsa-mir-29b-1, hsa-mir-301b, hsa-mir-302b, hsa-mir-30a, hsa-mir-30b, hsa-mir-30c-1, hsa-mir-30c-2, hsa-mir-30d, hsa-mir-31, hsa-mir-32, hsa-mir-326, hsa-mir-328, hsa-mir-330,
hsa-mir-335, hsa-mir-339, hsa-mir-33a, hsa-mir-34a, hsa-mir-3613, hsa-mir-363, hsa-mir-365a, hsa-mir-365b, hsa-mir-374a, hsa-mir-375, hsa-mir-378a, hsa-mir-424, hsa-mir-429, hsa-mir-4310, hsa-mir-449a, hsa-mir-455, hsa-mir-483, hsa-mir-486-1, hsa-mir-493, hsa-mir-498, hsa-mir-502, hsa-mir-506, hsa-mir-518c, hsa-mir-524, hsa-mir-545,
hsa-mir-552, hsa-mir-561, hsa-mir-584, hsa-mir-615, hsa-mir-622, hsa-mir-627, hsa-mir-629, hsa-mir-630, hsa-mir-636, hsa-mir-766, hsa-mir-9-1, hsa-mir-9-2, hsa-mir-9-3, hsa-mir-920, hsa-mir-92a-1, hsa-mir-93, hsa-mir-96
